Organism: Homo sapiens
Source: ChEA3 tissue library, upper GI
Content: genes co-expressed with the factor in samples of this tissue

Co-expressed genes (300):
ZNF106, JPH2, CACNA1H, PALLD, PKD1, TLN1, NT5DC3, TNS1, GABRA5, SORBS1, PRUNE2, PLIN4, CRIM1, HSPG2, KCNMA1, PYGB, DAAM2, ALDH1B1, PRELP, VWF, SAMHD1, VIT, GALNT15, ZHX3, GPX3,
SYNPO2, HSPB7, FLNA, TACC1, IGSF9B, FLNC, MAOA, ITGA7, CCN5, ADCY5, TMEM252, KIF1C, SVIL, ITGA5, SKI, AQP1, TNXB, MYH11, CBX7, GSN, ACTN1, NIBAN1, CHRDL1, MAOB, PGM5,
COL8A2, PPP1R12C, ANTXR2, LRP1, HMCN1, LPP, SOD3, C3, HSPB8, TMEM47, AOX1, CNN1, FKBP5, RP11-47G11.2, RP11-41L14.1, SFRP5, SPEG, KLF9, ASB2, PPP1R12B, ZBTB47, RP11-730A19.9, PIP5K1C, PTPRS, NKD1,
EHBP1L1, MAMDC2, CCDC69, MICAL2, LAMB2, CSRP1, EPAS1, ANO2, NPR1, RP11-114M1.3, DGKG, ITGB3, TMTC1, NRXN3, PPP1R16B, ITPR1, HIPK3, KLHL38, LTBP1, DMPK, C4A, NRP2, C4B, A4GALT, SMTN,
MYO1C, TRAK2, NCS1, DUSP3, AC013264.1, DOCK11, PTGS1, AXL, IRAG1, CAVIN1, AHNAK, LAMC1, ARRDC4, IRS2, ZBTB16, ABCC1, AMOTL1, HLF, PCDHGA7, TPM2, MYOC, COL4A6, RASSF3, MEIS3P1, SPSB1,
TAGLN, AGL, FBXO31, FYCO1, LTBP2, TMEM129, ATP5PBP5, AOC3, GAS6, SLC38A1, SORT1, BLTP2, SH3D19, ARHGEF17, RP11-545A16.3, GPR150, KBTBD4, UBR4, FOXO3B, C7, PDK4, STON1, HTT, COL12A1, SORBS2,
SLC36A1, HAPLN2, RP11-295K3.1, ESYT2, PPP1CB, TIMP3, NTN1, PIK3R1, RP11-578F21.10, FBXO32, INPP5A, CTIF, CST5, LAMA2, EIF4EBP2, POPDC1, CNTNAP3P2, SBF1, MBNL1, FNBP1, COL4A4, ATL3, CLIC4, HCRTR1, MYZAP,
RP11-958N24.1, ADARB1, EOGT, SRF, ITGAV, AHNAK2, ARHGAP35, RYR2, SPA17P1, CPXM2, TENT5B, GXYLT1P3, RASL12, EPHA7, PLN, SUN2, ATP10A, RPL7L1P9, CDC42BPB, RP11-541E12.1, SHISAL1, KANK2, ZFYVE9, SYDE2, CASQ2,
PLEKHF1, SCARA5, HTR2B, UBE4B, WWTR1, KLHL21, TESK1, IL6ST, ATP2B4, DYNC1H1, S1PR3, KCNQ4, DES, ATP8A2P2, FOXO4, ZYX, LONRF1, SETD3, KMT2D, TGFBR2, HUWE1, SLMAP, PLCL1, RAPGEF1, TBC1D16,
HMGN4, TEAD1, RP11-379F4.1, NFE2L1, RP11-438L7.3, VPS13D, MED13L, VCL, TNRC18, ILRUN, PACSIN2, RASD2, KLHL42, DSTN, IGF2R, FGL2, ITPKB, AP2B1, LCN6, NR2C2, AC255361.1, ITGA1, AC096949.1, HSPB3, MAP4,
KLF13, KITLG, FHL1, MFN2, MRGPRD, LHX6, ACACB, MSRB3, SPTAN1, FKBP8, ERRFI1, AC013461.1, IGFBP6, CTD-2010I16.1, PTPN11, MEIS3P2, CHST15, CDS2, GPD1L, TOM1L2, HNRNPLP2, USP9X, AQP7P4, PPTC7, ADAM15,
RP11-548K23.11, ASB5, PTGIS, SNX19, TRAF3, SYNE3, NDST1, STK40, DYSF, C3orf70, ATOH8, ABL1, ZNF768, DMD, RHOB, SYNPO, TCAF1P1, RP11-195F19.29, PBXIP1, ZBTB4, CADPS2, GJD3, SEBOX, DAB2IP, MACF1

Transcription factor: NACC2 (NACC family member 2)
